Organism: Homo sapiens
Source: Harmonizome dataset HMDB Metabolites of Enzymes
Set type: metabolite
Association: protein-metabolite associations by manual literature curation
Measurement: association by literature curation

Genes (34):
- CPT2 (carnitine palmitoyltransferase 2)
- APOA4 (apolipoprotein A4)
- CETP (cholesteryl ester transfer protein)
- CD36 (CD36 molecule (CD36 blood group))
- MTTP (microsomal triglyceride transfer protein)
- CPT1B (carnitine palmitoyltransferase 1B)
- PNPLA4 (patatin like domain 4, phospholipase and triacylglycerol lipase)
- APOA5 (apolipoprotein A5)
- LPL (lipoprotein lipase)
- PNLIPRP2 (pancreatic lipase related protein 2 (gene/pseudogene))
- DGAT2 (diacylglycerol O-acyltransferase 2)
- LIPA (lipase A, lysosomal acid type)
- PLB1 (phospholipase B1)
- CEL (carboxyl ester lipase)
- APOB (apolipoprotein B)
- PNPLA3 (patatin like domain 3, 1-acylglycerol-3-phosphate O-acyltransferase)
- APOA1 (apolipoprotein A1)
- CES1 (carboxylesterase 1)
- MOGAT2 (monoacylglycerol O-acyltransferase 2)
- MOGAT3 (monoacylglycerol O-acyltransferase 3)
- LIPE (lipase E, hormone sensitive type)
- MGLL (monoglyceride lipase)
- SLC27A1 (solute carrier family 27 member 1)
- PNLIP (pancreatic lipase)
- APOC3 (apolipoprotein C3)
- CPT1A (carnitine palmitoyltransferase 1A)
- P4HB (prolyl 4-hydroxylase subunit beta)
- LIPC (lipase C, hepatic type)
- PNLIPRP1 (pancreatic lipase related protein 1)
- LIPG (lipase G, endothelial type)
- APOE (apolipoprotein E)
- DGAT1 (diacylglycerol O-acyltransferase 1)
- MOGAT1 (monoacylglycerol O-acyltransferase 1)
- LIPF (lipase F, gastric type)

Gene list: TG(22:4(7Z,10Z,13Z,16Z)/15:0/22:5(7Z,10Z,13Z,16Z,19Z))
Link: http://www.hmdb.ca/metabolites/HMDB54655
